Organism: Homo sapiens
Source: Enrichr library Reactome 2022
Set type: genes taking part in a curated pathway
Resource: https://reactome.org/download-data

Genes (31):
AKAP5, AP2A1, AP2A2, AP2B1, AP2M1, AP2S1, CACNG2, CACNG3, CACNG4, CACNG8, CAMK2A, CAMK2B, CAMK2D, CAMK2G, DLG1, EPB41L1, GRIA1, GRIA2, GRIA3, GRIA4, GRIP2, LGALS12, LLGL1, MDM2, MYO6,
NSF, PICK1, PRKCA, PRKCB, PRKCG, TSPAN7

Gene list: Glutamate Binding, Activation Of AMPA Receptors And Synaptic Plasticity R-HSA-399721
